Organism: Gallus gallus
Source: Gene Ontology annotations
Aspect: biological process
Evidence codes: IBA biological aspect of ancestor; IEA electronic annotation

Genes annotated directly (4):
- VRK1 (VRK serine/threonine kinase 1): involved in, IEA
- USPL1 (ubiquitin specific peptidase like 1): involved in, IEA; IBA
- WRAP53 (WD repeat containing antisense to TP53): involved in, IBA
- ZPR1 (ZPR1 zinc finger): involved in, IEA

GO term: Cajal body organization
A process that is carried out at the cellular level which results in the assembly, arrangement of constituent parts, or disassembly of Cajal bodies, nuclear bodies that appear ultrastructurally as a tangle of coiled, electron-dense threads roughly 0.5 micrometers in diameter and are enriched in ribonucleoproteins, and certain general RNA polymerase II transcription factors.
Identifier: GO:0030576
Synonyms: Cajal body organisation
Parent terms: is a nuclear body organization
